GATA5 (Homo sapiens): relations recorded in curated interaction databases

GATA5 interacts with ARID5A (IntAct/BioGRID) [PMID 32296183]; CYSRT1 (IntAct/BioGRID) [PMID 32296183]; EP300 (HPRD) [PMID 10567378]; HNF1A (HPRD) [PMID 12011060]; HPCA (IntAct/BioGRID) [PMID 32296183]; HPCAL1 (IntAct/BioGRID) [PMID 32296183]; KLF2 (BioGRID) [PMID 11375995]; MAGED1 (IntAct/BioGRID) [PMID 32296183]; PLA2G10 (IntAct/BioGRID) [PMID 32296183]; PPARG (IntAct/BioGRID) [PMID 32296183].